Kinase: MST1R (macrophage stimulating 1 receptor)
Species: Homo sapiens
Database: KEA3, STRING.bind library
Content: physical partners from STRING

Interacting proteins (241):
RAC1, SHC4, RHOC, PTPN2, RAB25, HRAS, RALGPS1, SEMA6C, RAB39A, ARF1, DNAJC27, ERAS, SEMA4D, RAC2, RABL2A, SEMA5A, SEMA3F, REM2, RAB12, RAPGEF1, RAC3, GRAPL, ITGB1, PTPRE, KRAS,
RND3, PTPRO, RAB2B, LRIT3, RHOH, IGDCC3, ARL17A, SEMA3A, PTPN5, RAP1B, MET, PTPRM, CASK, PTPN3, GRAP2, SEMA3B, RHOV, PTPRR, YWHAZ, SEMA5B, YWHAE, CBLC, PTPRK, DLG5, LNX1,
ITGB5, GPN2, ARF3, SEMA6B, GRB2, RRAD, PTPRA, RASL10B, RASL11A, PTK7, ARL8A, SHC1, PTPRD, ARF4, RHOF, PTPRJ, PTPN4, ARL15, CPLANE2, RALB, PTPRQ, DCBLD2, DIRAS1, RIT2, ARL14,
NRP1, ARF5, MAGI3, RASGRP4, ITGB8, ITGB2, RND2, RIT1, ARL10, RESP18, SEMA4B, PTPRT, RALGPS2, NRP2, PTPRC, ARL4C, PTPN9, SEMA4F, RAP2C, RHOA, LRRK2, ITGB4, GRID2IP, PHLPP2, PTPRN2,
RABL2B, SOS2, ARL5B, ARL9, RASGRF2, RASL10A, RASD2, RAB4A, RHOB, ITGB3, RASL12, PTPRS, MST1, CDC42, PTPRG, RAB14, SEMA6D, PTPN12, ARL4D, RHEBL1, YWHAH, ARL6, PTPN11, ITSN1, SHC2,
PAK3, RHOBTB1, CRK, RRAS, GAB2, REM1, RERGL, ARHGAP5, PTPRF, RERG, PTPN13, RHOBTB3, RHOQ, PIDD1, A1BG-AS1, RHEB, ARF6, LRIT1, PTPN23, MRAS, FRMPD2, PTPN20, YWHAG, RAB11B, ARL13B,
PTPN14, RASGRP3, ARL11, SEMA4C, ARL5C, SHC3, DIRAS3, RHOJ, PTPN21, RRAS2, SEMA3G, LRRK1, RASGRF1, RAB42, SEMA3C, CRKL, PTPN6, SFN, ARL17B, RAP1A, CBLB, YWHAB, PAK2, PTPRZ1, ARL16,
SEMA4G, PTPRB, PTPN7, RAB2A, ARL1, ARHGAP35, RAP2A, SGK3, PTPN18, BUB1B-PAK6, DIRAS2, LRGUK, ITGBL1, RHOT2, RHOG, SEMA7A, RHOD, RAB4B, ARL8B, RASGRP2, TRIM23, BIRC6, RHOU, PAK5, SDK2,
RASGRP1, SEMA6A, ARL5A, PAK1, PTPN1, EGFR, ARL4A, ITSN2, PTPRU, CBL, RAP2B, INSRR, SEMA3D, ITGB6, RND1, NRAS, RASGEF1B, PAK4, PTPRH, GAB1, SEMA4A, RHOT1, RASD1, RALA, PDZD2,
GEM, PTPRN, PATJ, RASL11B, BTK, RAB11A, ITGB7, ARL3, SOS1, RAB39B, RHOBTB2, GRAP, PASK, PTPN22, SEMA3E, YWHAQ
